Gene set: STOMACH
Species: Homo sapiens
Database: Enrichr library TISSUES Experimental 2025
Set type: genes or proteins expressed in a tissue or cell type
Resource: https://tissues.jensenlab.org/Search

Genes (1723):
A1CF, AAMDC, ABCA13, ABCA9, ABCC12, ABCC2, ABCD2, ABCD4, ABCF1, ABCG4, ABI3BP, ABRA, ACAD8, ACADS, ACADVL, ACAP1, ACO1, ACP5, ACSL3, ACSM4, ACSS1, ACSS3, ACTL6A, ACTR10, ADAD1,
ADAD2, ADAM22, ADAM28, ADAMTS18, ADAMTS19, ADGRB3, ADGRE3, ADGRF4, ADGRG3, ADGRG4, ADGRG7, ADI1, ADIG, ADNP, ADRM1, AEBP1, AFAP1L1, AFF1, AFG3L2, AGBL1, AGMO, AGPAT1, AGR2, AGR3, AHCYL1,
AHCYL2, AIRE, AK3, AKAIN1, AKAP1, AKAP17A, AKAP8L, AKIRIN1, AKR1C2, AKR7A2, AKR7A3, ALAD, ALDH1A1, ALDH3A1, ALDH6A1, ALG1, ALOXE3, ALYREF, AMDHD1, ANAPC16, ANAPC2, ANG, ANKRA2, ANKRD11, ANKRD13D,
ANKRD22, ANKRD30A, ANKRD31, ANKRD33B, ANKRD34B, ANO9, ANP32B, ANXA11, ANXA9, AOPEP, AP1B1, AP1G1, AP1M2, AP1S3, AP3D1, APLP2, APOBEC3A_B, APOC1, APOL2, APOL5, APRT, APTX, AQP3, AQP8, ARAF,
ARF1, ARF3, ARF4, ARFGEF2, ARHGAP12, ARHGAP45, ARHGAP5, ARHGDIB, ARL13A, ARL2, ARL4A, ARL6IP4, ARL8A, ARPP19, ARRDC4, ARSD, AS3MT, ASB10, ASB5, ASCL4, ASGR1, ASIC2, ASPM, ASTL, ATN1,
ATP13A3, ATP1A4, ATP1B1, ATP1B4, ATP2A3, ATP5F1A, ATP5MC1, ATP5MC2, ATP5ME, ATP5MF, ATP5MG, ATP5MK, ATP5PF, ATP6V0C, ATP6V0E1, ATP6V1G2, ATP8B1, ATP8B4, ATPAF1, ATRAID, ATRNL1, ATXN3L, AUP1, AZGP1, AZIN1,
B3GNT7, B4GALNT3, BABAM1, BACH2, BAZ1B, BCAS1, BCAS2, BCAT2, BCKDHA, BCKDK, BCL2L15, BCLAF1, BEGAIN, BEND4, BEST3, BEX3, BICDL1, BICDL2, BIRC3, BIRC7, BLOC1S2, BLVRB, BNIP3L, BOLA3, BORCS7,
BPIFB3, BPIFB6, BRD2, BRDT, BSG, BSX, BTBD2, BTBD8, BTG2, C1GALT1C1, C1QL3, C1R, C1RL, C1S, CA2, CA9, CABP1, CABS1, CACNA1E, CACNG1, CACNG5, CALHM3, CALM2, CALM3, CALML3,
CAMK1G, CAMK2N2, CANX, CAP1, CAPN9, CARD8, CARTPT, CASTOR2, CAVIN1, CBLIF, CBR1, CCDC124, CCDC141, CCDC15, CCDC158, CCDC159, CCDC160, CCDC47, CCDC6, CCDC89, CCL11, CCL21, CCL28, CCL5, CCNK,
CCNP, CCNT2, CCPG1, CCR9, CCT3, CCT4, CD2, CD58, CD59, CD99, CDC25A, CDC37, CDC42SE1, CDCA7, CDH20, CDH23, CDH9, CDHR4, CDK16, CDK2AP2, CDK9, CDKL2, CDKL4, CEBPD, CEBPZ,
CECR2, CELSR3, CENPI, CENPX, CEP104, CETN1, CFAP161, CFAP206, CFAP299, CFAP47, CHCHD1, CHCHD3, CHD1L, CHGB, CHMP2A, CHODL, CHRNA1, CHRNA4, CHRNB3, CHST8, CHTOP, CIAO1, CIAO2A, CIAO2B, CIB4,
CILP2, CIMAP1A, CIMAP1B, CIMIP2A, CIRBP, CISD3, CITED2, CKAP4, CKAP5, CKB, CKLF, CKS2, CLDN18, CLDN6, CLDN8, CLDN9, CLEC18B, CLEC18C, CLIC1, CLPP, CLPSL2, CLPTM1, CLRN3, CLVS1, CMC1,
CMTM2, CMTM4, CNBD2, CNBP, CNIH3, CNIH4, CNN1, CNN2, CNOT11, CNOT7, CNPY1, CNPY3, CNTF, CNTN5, COA1, COA3, COA6, COBLL1, COG4, COL20A1, COL4A3, COL5A1, COL6A1, COL6A3, COL6A6,
COLEC10, COMMD6, COPE, COPG1, COPG2, COPS6, COPZ1, COQ10B, COQ5, COQ6, COQ8A, COQ9, COX5B, COX6A1, COX6B1, COX7A2, COX7A2L, COXFA4, CPA1, CPA2, CPNE1, CPNE3, CPSF4L, CPSF6, CPVL,
CRABP1, CREB3L1, CRELD2, CRISPLD1, CSDE1, CSRNP3, CST9, CTDNEP1, CTNNA1, CTNNBIP1, CTR9, CTSE, CTTN, CUTA, CUX2, CXCL12, CXCL3, CXCL9, CXCR4, CYB561D2, CYB5R1, CYFIP2, CYP2C18, CYP2W1, CYP3A5,
CYP4F12, CYSLTR2, CYSTM1, CZIB, DACH2, DACT2, DAPK2, DAZAP2, DBH, DBX1, DCAF11, DCAF6, DCAF8L1, DCC, DCDC2C, DCN, DCST1, DDIT3, DDOST, DDR1, DDX39B, DDX41, DEAF1, DEDD2, DEFB121,
DEFB131A, DEGS2, DEK, DENND1C, DEPDC4, DEPDC7, DES, DGKI, DHRS7, DISC1, DISP3, DLGAP1, DLX3, DMKN, DMTF1, DNAAF1, DNAAF6, DNAH10, DNAH17, DNAI4, DNAJB1, DNAJB11, DNAJC2, DNAJC21, DNAJC3,
DNASE1, DNASE1L1, DNM2, DNMT3L, DOCK6, DPPA2, DPRX, DPT, DRC11, DRD1, DSG2, DSTN, DUOX2, DUOXA2, DUSP3, DUSP4, DUSP9, DYNC1H1, DYNLL1, DYNLL2, DYNLT1, DZANK1, EBPL, ECE1, ECHS1,
ECI1, ECI2, ECPAS, ECSIT, EDA, EDAR, EEF1D, EEF2, EFCAB10, EFCAB12, EFCAB14, EFCAB3, EFCAB6, EFHD2, EFNA2, EGR1, EHD2, EHMT1, EIF1, EIF1AX, EIF1B, EIF2B5, EIF2S3B, EIF3A, EIF3CL,
EIF3E, EIF3F, EIF3G, EIF3I, EIF3K, EIF4A2, ELF4, ELOA, ELOB, EMB, EMC4, EME1, EMP3, EMX1, EN1, ENAH, ENOX1, ENSA, ENTREP2, EPHA5, EPHA6, EPHA8, EPN3, EPSTI1, ERCC6L,
EREG, ERGIC1, ERLIN1, ERO1B, ESR2, ESRRA, ESRRG, ETFRF1, ETNK2, ETV5, EVC2, EWSR1, EXOC1, EZR, F2RL1, FABP5, FAHD2B, FAM120AOS, FAM174B, FAM180B, FAM186A, FAM193B, FAM3B, FAM3D, FAM50A,
FAM76B, FAM78B, FARSA, FAT3, FBN3, FBXL3, FBXL5, FBXO48, FBXO9, FBXW5, FCMR, FER1L6, FERMT3, FFAR3, FFAR4, FGA, FGD4, FGF5, FGF9, FGFBP2, FGL1, FILIP1L, FIS1, FKBP11, FKBP2,
FKBP8, FKBP9, FLOT1, FLOT2, FLT3, FMN2, FMO1, FMOD, FN1, FNBP1L, FNDC11, FOXC2, FOXD3, FOXN1, FOXP4, FOXRED1, FOXS1, FRA10AC1, FRMD7, FSTL5, FTO, FUBP1, FUS, FUT8, FXYD3,
G3BP1, G3BP2, G6PC1, GAB4, GABARAPL2, GABRA4, GABRB1, GADD45A, GALM, GALNT3, GALNT8, GARIN3, GARIN6, GARS1, GATA4, GATA6, GBP4, GBP7, GBX2, GCC2, GCNT4, GCNT7, GDF5, GDF6, GDI2,
GET1, GFI1B, GFM1, GFPT1, GGN, GGTLC1, GHITM, GJC3, GLI2, GLT1D1, GLT6D1, GLYCTK, GMPS, GNAI3, GNB2, GNPAT, GNPTG, GOLGA2, GOLGA4, GOLIM4, GPR139, GPR173, GPR19, GPR21, GPR22,
GPR35, GPR63, GPR88, GPRC5C, GRAPL, GRIK1, GRM1, GRSF1, GRXCR1, GSE1, GSG1L, GSPT1, GSR, GTF2A2, GTF2F1, GTF2I, GTF2IRD2B, GTF3C1, GUCA1B, GUCD1, H1-0, H1-2, H1-3, H1-4, H2AC1,
H2AC12, H2AC14, H2AC19, H2AC20, H2AC21, H2AC6, H2AC7, H2AZ2, H2BW2, H3-3B, H3-4, H3C13, HACD2, HADH, HAL, HAT1, HBA2, HBB, HEPACAM, HES3, HIP1R, HJV, HLA-A, HLA-B, HLA-C,
HLA-DPA1, HLA-DRA, HLA-DRB1, HLA-DRB3, HLA-E, HLA-G, HM13, HMG20B, HMGB1, HMGCR, HMGCS2, HMOX2, HMX2, HNRNPA0, HNRNPA1, HNRNPA2B1, HNRNPA3, HNRNPC, HNRNPD, HNRNPF, HNRNPH2, HNRNPK, HNRNPM, HNRNPUL2, HOXA6,
HOXA7, HOXB8, HOXB9, HOXC8, HOXD1, HOXD11, HOXD12, HPSE2, HS3ST6, HSBP1L1, HSD17B8, HSF4, HSP90AA1, HSP90B1, HSPA1A, HTR1D, HTR1E, HTR4, HUS1B, HYAL2, HYI, HYOU1, IAH1, ICAM3, IDH2,
IDS, IFI27L1, IFI35, IFI44, IFITM2, IFITM3, IFNA1, IFNA10, IFNA13, IFNA14, IFNA16, IFNA17, IFNA2, IFNA21, IFNA4, IFNA5, IFNA6, IFNA7, IFNA8, IFNB1, IFNE, IFRD2, IFT25, IFT80, IGFBP2,
IGFBP4, IGFBP6, IGFBP7, IGSF1, IL13, IL16, IL20, IL36B, IL36RN, IL5RA, ILDR2, IMP4, IMPDH2, INCA1, INHBA, INPP5K, INSIG1, INSM2, INSYN2B, IQSEC3, IRF1, IRS4, ISG15, ISG20, ISOC2,
ITGB1BP1, ITGB3BP, ITIH6, IZUMO2, JAGN1, JMJD8, JOSD2, JPT2, KANK2, KASH5, KAZALD1, KBTBD13, KCNC3, KCNE2, KCNG2, KCNH3, KCNH6, KCNIP1, KCNJ10, KCNJ2, KCNJ6, KCNK5, KCNN2, KCNQ1, KCNS2,
KCNT1, KCTD12, KCTD14, KCTD5, KDM3A, KEL, KERA, KGD4, KHDC3L, KHSRP, KIAA2012, KIDINS220, KIF25, KIF6, KIF7, KLF10, KLF3, KLF4, KLHL14, KLHL30, KLHL34, KLK14, KLK6, KLRG2, KMT2E,
KREMEN2, KRT19, KRT37, KRT38, KRT74, KRT80, KRT81, KRTAP23-1, KRTCAP2, KRTCAP3, LAMB4, LAMTOR4, LASP1, LCE3D, LCE3E, LCE5A, LCT, LDHAL6A, LEKR1, LETMD1, LGALS1, LHFPL1, LHX6, LIFR, LIMD2,
LIME1, LIN28A, LIPF, LIPJ, LIX1, LKAAEAR1, LMBR1L, LMNA, LMNTD1, LOC102723553, LOC102724023, LOC400499, LPAR6, LRCH4, LRFN2, LRP10, LRPPRC, LRRC43, LRRC4C, LRRC53, LRRC72, LRRC73, LRTM1, LSM11, LSM6,
LSMEM1, LTBR, LUC7L2, LUM, LYRM1, LYSET, LYZ, M1AP, MAB21L3, MACROD1, MAD2L1BP, MAGEA11, MAGEB16, MAGEB17, MAGED2, MAGI1, MAGT1, MAMSTR, MAN2B2, MANF, MAP10, MAP3K15, MAP3K19, MAP6D1, MAP7D1,
MAPK6, MAPKAPK3, MARCHF10, MARCKS, MARF1, MARK2, MBNL2, MBOAT2, MCRIP1, MDH2, MED24, MED4, MEIOC, MEOX1, MEP1A, METTL21C, METTL5, MFAP4, MFAP5, MFN2, MFSD6, MGAT5B, MICAL3, MICALL1, MID1IP1,
MINAR2, MMD2, MMP26, MMUT, MOB1A, MON2, MORC3, MORF4L2, MORN5, MPC2, MPDU1, MRAP, MRFAP1L1, MRGPRD, MROH2A, MRPL10, MRPL20, MRPL33, MRPL36, MRPL43, MRPL45, MRPS14, MRPS24, MRPS27, MS4A5,
MS4A6A, MSMP, MT1F, MT1G, MT1X, MTA2, MTRES1, MTREX, MTURN, MTUS1, MTUS2, MUC17, MUC21, MUC6, MXRA7, MYCBPAP, MYD88, MYDGF, MYH14, MYL6, MYO3B, MYRFL, MZB1, N4BP2L2, NAA38,
NAALAD2, NACA, NANOS1, NAP1L1, NAXE, NBEAL1, NDRG1, NDST3, NDUFA1, NDUFA10, NDUFA11, NDUFA12, NDUFA13, NDUFA3, NDUFA8, NDUFAF8, NDUFB10, NDUFB11, NDUFB3, NDUFB4, NDUFB9, NDUFS5, NDUFS6, NDUFS7, NDUFV1,
NEIL1, NEK5, NELFA, NELFB, NELFE, NEUROG2, NFIX, NFYB, NHERF2, NHLH1, NID1, NIPSNAP2, NKD2, NKPD1, NKX1-1, NKX6-1, NLRP12, NMBR, NMD3, NME4, NMNAT2, NMRAL1, NNMT, NNT, NOC2L,
NONO, NOP58, NOXO1, NPM1, NPVF, NQO1, NR2C1, NR2F6, NR4A1, NR5A2, NRBP2, NRIP3, NRK, NRN1L, NRP1, NRSN1, NSA2, NT5C3A, NT5C3B, NT5DC1, NT5DC4, NTAN1, NTRK1, NUCB2, NUCKS1,
NUDC, NUP50, NUPR1, NXNL2, NYAP2, OAZ1, OAZ3, OCA2, OIP5, OLIG2, OR10D3, OR10G7, OR10Q1, OR10V1, OR1K1, OR1Q1, OR2D3, OR2M4, OR4K15, OR4N4, OR4X2, OR51M1, OR56B4, OR6B1, OR6P1,
OR8K1, OR9K2, ORM2, OSTC, OTOR, OTP, OTUD7A, OVCH1, OXA1L, OXCT1, P4HB, PABPC1, PABPN1, PACS1, PADI3, PAGE1, PAH, PAIP1, PAM16, PAPOLB, PARP2, PARP3, PAX6, PCBP1, PCCB,
PCDHA4, PCDHA6, PCDHB11, PCDHB12, PCDHB5, PCGF3, PCMTD2, PCSK1N, PCSK7, PCYT1B, PCYT2, PDE11A, PDK2, PDLIM7, PDZD9, PER3, PET100, PFN1, PGA3, PGA4, PGC, PHACTR3, PHF23, PHF24, PHF5A,
PHGR1, PHKB, PI4KA, PIAS3, PIEZO1, PIGP, PIGR, PIGT, PIH1D2, PIP4K2A, PITPNB, PIWIL3, PJVK, PKD1, PKD2L1, PKNOX2, PLA2G10, PLAAT1, PLAAT5, PLAUR, PLEKHD1, PLEKHJ1, PLEKHM2, PLK2, PLLP,
PLPP2, PLSCR1, PMP22, PNLIP, PNLIPRP3, PNPLA8, PODNL1, POLD4, POLDIP3, POLL, POLR2E, POLR2F, POLR2J, POLR2K, POP5, PPEF1, PPIB, PPIL3, PPP1R10, PPP1R11, PPP1R7, PPP2R3C, PPP3R2, PQBP1, PRAME,
PRELID1, PRKDC, PRKRIP1, PRMT7, PRMT8, PRPF6, PRR20E, PRR23A, PRR23B, PRR23C, PRR36, PRRC2A, PRSS16, PRSS48, PRSS53, PRSS8, PSMB4, PSMB7, PSMC2, PSMD2, PTBP3, PTCH2, PTMS, PTOV1, PTPN11,
PTTG1IP, PURG, PXT1, QARS1, RAB11FIP4, RAB19, RAB24, RAB27B, RAB2A, RAB41, RAB43, RAB4B, RAB5A, RAB5IF, RAB6A, RAB7A, RAB8B, RABL6, RAD21, RAET1E, RALGAPA2, RALY, RAN, RAP1B, RARRES2,
RASAL1, RBL2, RBM22, RBM34, RBM47, RBMX, RCHY1, RDH10, REG4, REM2, RETNLB, RETREG2, RFLNA, RFPL4A, RFPL4AL1, RFX5, RGL3, RGMB, RGS2, RGS6, RHBDF1, RHBDL2, RHOQ, RIIAD1, RIMS1,
RIMS2, RIPPLY1, RLN3, RMND5B, RNASE4, RNF103-CHMP3, RNF114, RNF17, RNF185, RNF186, RNF34, RNPC3, ROMO1, ROPN1B, RPA3, RPAIN, RPL10A, RPL14, RPL18, RPL19, RPL22L1, RPL23, RPL26, RPL27, RPL27A,
RPL31, RPL35, RPL35A, RPL36A, RPL36AL, RPL37, RPL37A, RPL39, RPL5, RPL6, RPL7A, RPL7L1, RPN1, RPP21, RPS10, RPS14, RPS15A, RPS19, RPS2, RPS20, RPS25, RPS27, RPS4X, RPS6KB2, RPS7,
RPS9, RPSA, RRBP1, RSAD1, RSRC2, RTL4, RTN4RL1, RTP3, RTP5, RUFY4, RYR3, S100A14, S100A4, S100A6, S100G, SAFB, SAMD7, SAMM50, SARAF, SARNP, SAXO5, SCAMP4, SCAP, SCCPDH, SCD,
SCGB2A1, SCGB2B2, SCGB3A1, SCN1A, SCN2B, SCN9A, SCOC, SCRG1, SCYL1, SDC2, SDHAF2, SDHC, SDR16C5, SEC23B, SEC23IP, SEC24C, SEC63, SECISBP2, SECISBP2L, SELENOF, SELENOH, SELENOW, SEPTIN8, SEPTIN9, SERF2,
SERINC2, SERPINA10, SERPINC1, SET, SF1, SF3A1, SF3A2, SF3B3, SF3B6, SFI1, SH2D3A, SH2D5, SHMT2, SIAE, SIGLECL1, SINHCAF, SIRAL2, SKIC3, SKIC8, SLC12A2, SLC15A5, SLC17A4, SLC17A9, SLC22A24, SLC25A29,
SLC26A4, SLC26A9, SLC27A3, SLC35A4, SLC35A5, SLC35C1, SLC35F4, SLC38A11, SLC38A4, SLC39A11, SLC39A13, SLC39A2, SLC39A7, SLC40A1, SLC44A1, SLC44A4, SLC4A2, SLC4A5, SLC4A9, SLC52A1, SLC52A2, SLC60A1, SLC6A5, SLC6A6, SLC71A1,
SLC7A4, SLC9B1, SLITRK2, SMARCA4, SMARCC2, SMARCD2, SMCO3, SMDT1, SMIM15, SMPD3, SMPDL3B, SMTNL2, SMURF1, SNAI1, SNAPC5, SNRNP35, SNRNP40, SNRPB, SNRPD3, SNX17, SNX6, SNX8, SORBS1, SOX3, SOX8,
SPANXN4, SPARCL1, SPCS2, SPDYC, SPDYE3, SPINT2, SPMIP10, SPTBN1, SPX, SPZ1, SQSTM1, SRCAP, SRGN, SRI, SRP14, SRP19, SRP9, SRRM2, SRRM3, SRRM4, SRRT, SRSF1, SRSF2, SRSF4, SRSF6,
SS18L2, SSMEM1, SSNA1, SSR2, SSR3, SSRP1, SST, SSTR4, SSU72, ST14, ST20-MTHFS, ST6GALNAC1, ST8SIA6, STAC2, STAM2, STX12, STXBP2, SUCLG1, SULT1B1, SUPT4H1, SURF4, SVIP, SYMPK, SYNDIG1, SYNDIG1L,
SYNGR2, SYT6, TAB2, TAF11, TAF5, TAGLN, TARDBP, TBC1D22A, TBC1D23, TBL1XR1, TBR1, TCEA1, TCEA3, TCEAL4, TCF15, TCF25, TCL1B, TCP11X2, TDRD1, TEKT5, TENM1, TENM2, TENT5C, TERB2, TESK1,
TET1, TFF1, TFF2, TGFBR2, TGIF1, TGM5, THOC3, THRAP3, THRSP, THSD7B, THY1, TIMM13, TIMM50, TJP3, TKT, TLCD3B, TLE5, TLN1, TLR9, TM2D3, TM7SF2, TM9SF1, TMBIM4, TMC2, TMC5,
TMED2, TMED4, TMED6, TMEM121B, TMEM132C, TMEM147, TMEM14B, TMEM14C, TMEM167B, TMEM179B, TMEM196, TMEM205, TMEM214, TMEM225, TMEM233, TMEM244, TMEM256, TMEM26, TMEM33, TMEM35B, TMEM43, TMEM54, TMEM59, TMEM63A, TMEM74,
TMEM98, TMEM9B, TMIGD1, TMPRSS11D, TMPRSS3, TMSB10, TNFAIP8, TNFRSF1A, TNFSF18, TNIP3, TNK2, TOMM7, TOR1AIP1, TP53AIP1, TP53I13, TP53INP1, TPM2, TPPP3, TPRG1, TPSG1, TPT1, TRA2A, TRA2B, TRAP1, TRAPPC6A,
TRAPPC8, TREM1, TRIB1, TRIM25, TRIM47, TRIM71, TRIP10, TRIQK, TRPM1, TRPM6, TSACC, TSC22D1, TSC22D3, TSKS, TSNAXIP1, TSPAN1, TSPAN8, TSPYL2, TSR3, TSSK3, TTLL2, TTLL4, TTLL6, TUFM, TUSC3,
TUT1, TVP23A, TXNDC11, TXNDC5, TXNL4A, U2AF1L4, UBE2D3, UBE2Q1, UBE2Q2, UBE2U, UBE2V1, UBL5, UBQLN1, UBQLN2, UBR5, UBTF, UCP3, UFM1, UGT2B15, UHMK1, ULBP1, ULBP2, ULK3, UMAD1, UNC13C,
UNC45A, UNC50, UNC5CL, UPF1, UQCR10, UQCRC1, UQCRFS1, UQCRQ, URI1, UROS, USO1, USP17L10, USP17L15, USP17L18, USP17L2, USP17L20, USP17L21, USP21, USP22, USP4, USP9X, UTS2B, VAMP2, VAMP3, VASH2,
VCP, VEGFB, VEGFD, VGLL3, VIM, VPS51, VPS52, VPS54, VPS72, VRTN, VWA3A, WARS1, WASHC4, WBP2, WDR70, WDR83OS, WDR88, WEE1, WFDC10B, WFDC2, WFDC5, WFDC8, WIF1, WLS, WNK1,
WNT2, WNT7B, WNT8A, WNT9A, WSB2, XAB2, XG, XKR3, XKR6, XRCC6, XYLT2, YBX1, YKT6, YPEL3, YPEL4, YTHDC1, YWHAZ, ZBED11, ZBED5, ZBTB4, ZBTB7B, ZCCHC17, ZDHHC16, ZDHHC9, ZFHX4,
ZFP91, ZFYVE27, ZMYND10, ZNF207, ZNF217, ZNF22, ZNF233, ZNF425, ZNF442, ZNF454, ZNF488, ZNF563, ZNF660, ZNF667, ZNF692, ZNF771, ZNF891, ZNHIT3, ZP2, ZRANB3, ZSCAN20, ZSCAN22, ZYG11A
